GO term: lysosome
Organism: Gallus gallus
Source: Gene Ontology annotations
Aspect: cellular component
Evidence codes: IBA biological aspect of ancestor; IDA direct assay; IEA electronic annotation; ISS sequence or structural similarity; TAS traceable author statement
A small lytic vacuole that has cell cycle-independent morphology found in most animal cells and that contains a variety of hydrolases, most of which have their maximal activities in the pH range 5-6. The contained enzymes display latency if properly isolated. About 40 different lysosomal hydrolases are known and lysosomes have a great variety of morphologies and functions.
Identifier: GO:0005764
Parent terms: is a lytic vacuole
Child terms with annotated genes: lysosomal membrane (211); primary lysosome (4); secondary lysosome (14); endolysosome (10); mast cell granule (2); lysosomal lumen (14); cytolytic granule (13); UDP-N-acetylglucosamine-lysosomal-enzyme N-acetylglucosaminephosphotransferase complex (1)

Genes annotated directly (13):
- CTSD (cathepsin D): is active in, IBA | located in, IDA PMID:16987511; IEA
- GLB1 (galactosidase beta 1): is active in, IBA; IEA | located in, IEA
- RAMP3 (receptor activity modifying protein 3): colocalizes with, IEA
- ENGASE (endo-beta-N-acetylglucosaminidase): located in, TAS PMID:16721662
- TMEM175 (transmembrane protein 175): is active in, IBA | located in, ISS
- PLD4 (phospholipase D family member 4): is active in, IEA | located in, IEA
- ELAPOR1 (endosome-lysosome associated apoptosis and autophagy regulator 1): colocalizes with, IBA; IEA
- PLD3 (phospholipase D family member 3): is active in, IEA | located in, IEA
- KLHL22 (kelch like family member 22): colocalizes with, IEA | located in, IEA
- MFSD1 (major facilitator superfamily domain containing 1): is active in, IBA | located in, IEA; ISS
- CHMP2B (charged multivesicular body protein 2B): colocalizes with, IEA
- MAPKAP1 (mitogen-activated protein kinase associated protein 1): is active in, ISS; IEA
- HYAL1 (hyaluronoglucosaminidase 1): is active in, IEA | located in, IEA

Genes annotated directly: located in, IEA (127):
- ATP13A2 (ATPase 13A2)
- SORT1 (sortilin 1)
- NCSTN (nicastrin)
- NAAA (N-acylethanolamine acid amidase)
- VPS36 (vacuolar protein sorting 36 homolog)
- ARSA (arylsulfatase A)
- SMURF2 (SMAD specific E3 ubiquitin protein ligase 2)
- A0A8V0ZVA9
- SNX1 (sorting nexin 1)
- CLTA (clathrin light chain A)
- HPSE (heparanase)
- RB1CC1 (RB1 inducible coiled-coil 1)
- ZNRF2 (zinc and ring finger 2)
- HYAL3 (hyaluronoglucosaminidase 3)
- HPS4 (HPS4, biogenesis of lysosomal organelles complex 3 subunit 2)
- VPS4A (vacuolar protein sorting 4 homolog A)
- PPT2 (palmitoyl-protein thioesterase 2)
- ATP6AP2 (ATPase H+ transporting accessory protein 2)
- GPC3 (glypican 3)
- VPS16 (VPS16 core subunit of CORVET and HOPS complexes)
- CREG1 (cellular repressor of E1A stimulated genes 1)
- A0A8V0ZHM1
- SLC35F6 (solute carrier family 35 member F6)
- GLA (galactosidase alpha)
- HYAL2 (hyaluronidase 2)
- TMEM199 (transmembrane protein 199)
- ABCA2 (ATP binding cassette subfamily A member 2)
- CD63 (CD63 molecule)
- CAPN2 (calpain 2)
- ZNRF1 (zinc and ring finger 1)
- CD74 (CD74 molecule)
- LAMP5 (lysosomal associated membrane protein family member 5)
- FUCA1 (alpha-L-fucosidase 1)
- SNX14 (sorting nexin 14)
- TPCN2 (two pore segment channel 2)
- PSEN2 (presenilin 2)
- VPS18 (VPS18 core subunit of CORVET and HOPS complexes)
- RPS6KC1 (ribosomal protein S6 kinase C1)
- GGA3 (golgi associated, gamma adaptin ear containing, ARF binding protein 3)
- MFSD12 (major facilitator superfamily domain containing 12)
- MCRS1 (microspherule protein 1)
- CPQ (carboxypeptidase Q)
- TSC2 (tuberous sclerosis 2)
- LRRK2 (leucine rich repeat kinase 2)
- KCNQ1 (potassium voltage-gated channel subfamily Q member 1)
- LMBRD1 (LMBR1 domain containing 1)
- LAPTM5 (lysosomal protein transmembrane 5)
- ABCA5 (ATP binding cassette subfamily A member 5)
- SLC48A1 (solute carrier family 48 member 1)
- VPS13C (vacuolar protein sorting 13 homolog C)
- GALNS (galactosamine (N-acetyl)-6-sulfatase)
- TMEM9 (transmembrane protein 9)
- CHID1 (chitinase domain containing 1)
- CTNS (cystinosin, lysosomal cystine transporter)
- ARRDC3 (arrestin domain containing 3)
- RRAGC (Ras related GTP binding C)
- CD164 (CD164 molecule)
- DTX3L (deltex E3 ubiquitin ligase 3L)
- C9orf72 (C9orf72-SMCR8 complex subunit homolog)
- LAMTOR1 (late endosomal/lysosomal adaptor, MAPK and MTOR activator 1)
- SPG11 (vesicle trafficking associated, spatacsin)
- IL1B (interleukin 1, beta)
- MANBA (mannosidase beta)
- SNX16 (sorting nexin 16)
- CTBS (chitobiase)
- LARS (leucyl-tRNA synthetase)
- CLTC (clathrin heavy chain)
- PLBD1 (phospholipase B domain containing 1)
- SRC (SRC proto-oncogene, non-receptor tyrosine kinase)
- RRAGA (Ras related GTP binding A)
- LOC431003 (E3 ubiquitin-protein ligase KCMF1-like)
- PLBD2 (phospholipase B domain containing 2)
- ASAH1 (N-acylsphingosine amidohydrolase (acid ceramidase) 1)
- TRPV3 (transient receptor potential cation channel subfamily V member 3)
- ANKRD27 (ankyrin repeat domain 27)
- TMEM192 (transmembrane protein 192)
- PCYOX1 (prenylcysteine oxidase 1)
- CXCR4 (C-X-C motif chemokine receptor 4)
- MCOLN1 (mucolipin 1)
- MTOR (mechanistic target of rapamycin)
- RASEF (RAS and EF-hand domain containing)
- VMA21 (VMA21 vacuolar H+-ATPase homolog (S. cerevisiae))
- TCIRG1 (T-cell immune regulator 1, ATPase H+ transporting V0 subunit a3)
- NBR1 (NBR1, autophagy cargo receptor)
- UVRAG (UV radiation resistance associated)
- TRIM29 (tripartite motif containing 29)
- CYB561A3 (cytochrome b561 family member A3)
- SCARB2 (scavenger receptor class B member 2)
- LAMP3 (lysosomal associated membrane protein 3)
- HCK (HCK proto-oncogene, Src family tyrosine kinase)
- ZFYVE26 (zinc finger FYVE-type containing 26)
- TMEM97 (transmembrane protein 97)
- CTSO (cathepsin O)
- TFRC (transferrin receptor)
- ANK2 (ankyrin 2)
- TRPM2 (transient receptor potential cation channel subfamily M member 2)
- VPS26A (VPS26, retromer complex component A)
- MARCHF3 (membrane associated ring-CH-type finger 3)
- GUSB (glucuronidase beta)
- TMEM106B (transmembrane protein 106B)
- ITM2C (integral membrane protein 2C)
- UNC13D (unc-13 homolog D)
- SYT11 (synaptotagmin 11)
- SORL1 (sortilin related receptor 1)
- LAMTOR5 (late endosomal/lysosomal adaptor, MAPK and MTOR activator 5)
- KCMF1 (potassium channel modulatory factor 1)
- PLD1 (phospholipase D1)
- PCSK9 (proprotein convertase subtilisin/kexin type 9)
- ANK3 (ankyrin 3)
- GAA (alpha glucosidase)
- BACE1 (beta-secretase 1)
- NPC1 (NPC intracellular cholesterol transporter 1)
- RPTOR (regulatory associated protein of MTOR complex 1)
- CTSH (cathepsin H)
- NPRL3 (NPR3 like, GATOR1 complex subunit)
- ABCB9 (ATP binding cassette subfamily B member 9)
- DEPDC5 (DEP domain containing 5)
- ARSG (arylsulfatase G)
- CAPN1 (calpain 1)
- CLN5 (ceroid-lipofuscinosis, neuronal 5)
- LOC423719 (proactivator polypeptide-like)
- LGMN (legumain)
- LAMP1 (lysosomal associated membrane protein 1)
- MFSD8 (major facilitator superfamily domain containing 8)
- CTSZ (cathepsin Z)
- VPS41 (VPS41 subunit of HOPS complex)
- TLR7 (toll like receptor 7)

Genes annotated directly: is active in, IBA | located in, IEA (35):
- ACP2 (acid phosphatase 2, lysosomal)
- AGA (aspartylglucosaminidase)
- AP5M1 (adaptor related protein complex 5 mu 1 subunit)
- CST7 (cystatin F)
- CTSB (cathepsin B)
- CTSC (cathepsin C)
- DPP7 (dipeptidyl peptidase 7)
- DRAM1 (DNA damage regulated autophagy modulator 1)
- EPDR1 (ependymin related 1)
- EPG5 (ectopic P-granules autophagy protein 5 homolog)
- FYCO1 (FYVE and coiled-coil domain autophagy adaptor 1)
- GNS (glucosamine (N-acetyl)-6-sulfatase)
- HEXA (hexosaminidase subunit alpha)
- HEXB (hexosaminidase subunit beta)
- IDS (iduronate 2-sulfatase)
- IFI30 (IFI30, lysosomal thiol reductase)
- MARCHF8 (membrane associated ring-CH-type finger 8)
- NEU4 (sialidase 4)
- PLEKHF1 (pleckstrin homology and FYVE domain containing 1)
- PPT1 (palmitoyl-protein thioesterase 1)
- PRCP (prolylcarboxypeptidase)
- RAB38 (RAB38, member RAS oncogene family)
- RAB7A (RAB7A, member RAS oncogene family)
- RAB7B (RAB7B, member RAS oncogene family)
- RILP (Rab interacting lysosomal protein)
- RRAGD (Ras-related GTP binding D)
- RUFY4 (RUN and FYVE domain containing 4)
- SGSH (N-sulfoglucosamine sulfohydrolase)
- SIDT2 (SID1 transmembrane family member 2)
- SMPD1 (sphingomyelin phosphodiesterase 1)
- TMEM59 (transmembrane protein 59)
- TPP1 (tripeptidyl peptidase 1)
- UNC93B1 (unc-93 homolog B1, TLR signaling regulator)
- VPS33A (VPS33A core subunit of CORVET and HOPS)
- VPS33B

Genes annotated directly: is active in, IEA (7):
- A0A8V0ZS28
- TMEM163 (transmembrane protein 163)
- MFSD2A (major facilitator superfamily domain containing 2A)
- COL6A1 (collagen type VI alpha 1 chain)
- LIPA (lipase A, lysosomal acid type)
- BORCS7 (BLOC-1 related complex subunit 7)
- BLOC1S2 (biogenesis of lysosomal organelles complex 1 subunit 2)

Genes annotated directly: is active in, IBA (9):
GALC, GLMP, LYST, MAN2B2, NEU2, NEU3, PLA2G15, SIDT1, SLC17A5

Genes annotated directly: located in, IEA; ISS (10):
ADA ARSK HAS2 LAMP2 NAGA PIP4K2A PSAP RNF152 TLDC1 WDR45B

Genes annotated directly: located in, ISS; IEA (5):
- CTSL2 (cathepsin L2)
- FTH1 (ferritin heavy chain 1)
- PRDX6 (peroxiredoxin 6)
- WDR48 (WD repeat domain 48)
- WWOX (WW domain containing oxidoreductase)

Further genes annotated to more specific terms (176):
A0A8V0X9R3, A0A8V0YM68, A0A8V0ZRY6, A0A8V0ZT76, A0A8V1AFM6, ABCB6, ABCD4, ABHD6, ADAM8, ANXA11, ANXA6, ARF1, ARF6, ARL8A, ARL8B, ARL8BL, ART1, ART1A, ART1B, ART1C, ART1D, ART1E, ART1F, ART4, ATP10B,
ATP1A1, ATP1B1, ATP6V0C, ATP6V0D1, ATP6V0D2, ATP6V1A, ATP6V1D, ATP6V1G1, ATXN3, B2M, BLB1, BLB2, BORCS5, BORCS8, BRI3, CATSPER4, CCZ1, CDIP1, CHMP1B, CHMP2A, CHMP3, CHMP4C, CHMP5, CHMP7, CLCN3,
CLCN4, CLCN7, CLNK, CUBN, DEPTOR, DMA, DMB1, DMB2, FASLG, FLCN, FNIP1, FNIP2, GNLY, GNPTG, GPR137B, GPR137C, GPR143, GPR155, GZMA, HGSNAT, HPS6, HSPA8, ITFG2, KICS2, KPTN,
LAMTOR2, LAMTOR3, LAPTM4A, LAPTM4B, LECT2, LITAF, LOC107049673, LOC107050229, LOC107054634, LOC776719, LRRC8A, M6PR, MARCHF1, MARCHF2, MHCY2B1, MHCY2B2, MHCY2B7, MIOS, MITF, MLST8, MPEG1, MYO7A, NAGLU, NCOA4, NSG1,
OCA2, OSBPL10, OSBPL11, OSBPL9, OVAL, P23068, P2RX4, PDGFRB, PIP4P1, PLEKHM1, PLEKHM2, PQLC2, PQLC2L, RAB12, RAB30, RAB39A, RAB39B, RAP2A, RNASET2, RNF13, SAR1A, SAR1B, SEC13, SEH1L, SESN2,
SLC11A1, SLC11A2, SLC15A4, SLC17A9, SLC26A11, SLC29A3, SLC2A6, SLC30A10, SLC30A2, SLC30A3, SLC30A4, SLC37A3, SLC38A7, SLC38A9, SLC39A8, SLC45A1, SLC46A3, SLC7A11, SPAG9, SPPL2A, SPPL2C, SQSTM1, STX17, SYT7, SZT2,
TASL, TBC1D7, TECPR1, TFEB, TIAL1, TM6SF1, TMBIM1, TMEM165, TMEM173, TMEM45B, TMEM55A, TMEM63A, TMEM63B, TMEM63C, TMEM79, TRIM23, TSPAN1, UBXN6, VAMP7, VOPP1, VPS11, VPS13A, VTI1B, WDR24, WDR59,
WDR81
